Organism: Homo sapiens
Source: Alliance of Genome Resources disease annotations
Evidence codes: IAGP association of genotype and phenotype

Associated genes (1):
- ARX (aristaless related homeobox): implicated, IAGP

Disease: non-syndromic X-linked intellectual disability ARX-related
A non-syndromic X-linked intellectual disability characterized by moderate to profound intellectual disability with variable additional features that has material basis in hemizygous mutation in ARX on chromosome Xp21.3.
Identifier: DOID:0112021
Synonyms: ARX-related intellectual disability; INTELLECTUAL DISABILITY, X-LINKED, WITH OR WITHOUT SEIZURES, ARX-RELATED; MRX29; MRX32; MRX33; MRX38
Parent terms: is a non-syndromic X-linked intellectual disability; is a X-linked recessive disease
